# FBXL19-AS1

Organism: Homo sapiens
Source: Enrichr library lncHUB lncRNA Co-Expression
Set type: genes whose expression correlates most with the named gene across public RNA-seq samples
Resource: https://amp.pharm.mssm.edu/lnchub/

Genes (100):
ABHD18, ARID1B, ARL17A, ARL17B, ARRDC5, ATAD5, ATG16L2, ATXN2L, BPTF, BTBD18, C11orf21, CASP2, CCDC200, CNTRL, CRAMP1, CSF3R, DNAH1, DNHD1, EBLN2, ETV6, FAM186B, GAPT, GRIFIN, HELZ, HNRNPH1,
HSH2D, ITGA4, KANSL1, KMT2A, KMT2D, LRRC37A, LRRC37A2, MACROH2A1, MDM4, MIS18BP1, MPHOSPH9, MSH5, MYB, NFE2, NKTR, NPIPB13, NPIPB2, NPIPB3, NPIPB4, NPIPB5, NPIPB6, NPIPB8, NPIPB9, NUTM2G, OGT,
PAN3, PGBD4, PHIP, PIKFYVE, POLG2, PRP4K, RBBP6, RBM33, RPAP2, RSKR, RUNX1, S100PBP, SLC35E2A, SMG1, SON, SPDYE1, SPDYE16, SPDYE17, SPDYE2, SPDYE21, SPDYE2B, SPDYE3, SPDYE5, SPDYE6, SPDYE8,
SPDYE9, SPN, SRCAP, SRRM2, TARBP1, TAS2R5, TEC, TEX52, TNRC6B, TSSK3, TSSK4, ZMYM6, ZNF141, ZNF169, ZNF207, ZNF439, ZNF445, ZNF609, ZNF646, ZNF66, ZNF70, ZNF785, ZNF8, ZNF808, ZNF852
